Organism: Mus musculus
Source: Gene Ontology annotations
Aspect: biological process
Further genes annotated only to more specific terms: 1238
Evidence codes: IBA biological aspect of ancestor; IC inferred by curator; IDA direct assay; IEA electronic annotation; IMP mutant phenotype; ISO sequence orthology; ISS sequence or structural similarity

Genes annotated directly (34):
- Actb (actin, beta): involved in, IBA; IEA; ISO
- Actbl2 (actin, beta-like 2): involved in, IBA
- Acte1 (actin, epsilon 1): involved in, IBA
- Actg1 (actin, gamma, cytoplasmic 1): involved in, IBA
- Adam17 (a disintegrin and metallopeptidase domain 17): involved in, IMP PMID:18625725
- Brk1 (BRICK1, SCAR/WAVE actin-nucleating complex subunit): acts upstream of or within, IMP PMID:20861187 | involved in, IBA
- Cd34 (CD34 antigen): involved in, IEA
- Cfl1 (cofilin 1, non-muscle): acts upstream of or within, IMP PMID:15548599
- Clrn1 (clarin 1): acts upstream of or within, ISO PMID:19423712
- Cttn (cortactin): involved in, ISS; ISO; IEA
- Drc4 (dynein regulatory complex subunit 4): involved in, IEA
- Dst (dystonin): involved in, ISO
- Dstn (destrin): acts upstream of or within, IMP PMID:15548599
- Elmo1: involved in, IEA; ISO; ISS PMID:11595183
- Eng (endoglin): involved in, ISO
- Ets1 (Ets proto-oncogene 1, transcription factor): involved in, ISO
- Itgb4 (integrin beta 4): involved in, IEA; ISS; ISO
- Josd1 (Josephin domain containing 1): acts upstream of or within, IDA PMID:23625928
- Lratd1 (LRAT domain containing 1): involved in, ISS; IBA; ISO
- Lrp1 (low density lipoprotein receptor-related protein 1): acts upstream of or within, IMP PMID:32546759
- Lypd3 (Ly6/Plaur domain containing 3): acts upstream of or within, ISO PMID:15729693
- Map2k1 (mitogen-activated protein kinase kinase 1): acts upstream of or within, IMP PMID:10209122
- Mmp14 (matrix metallopeptidase 14 (membrane-inserted)): involved in, IEA
- Myh9 (myosin, heavy polypeptide 9, non-muscle): acts upstream of or within, IMP (occurs in CD4-positive, alpha-beta T cell) PMID:15064761
- Myo10 (myosin X): acts upstream of or within, IC PMID:16371656
- Phactr1 (phosphatase and actin regulator 1): involved in, IBA; IEA; ISO
- Plec (plectin): involved in, IMP (part of cellular response to stimulus) PMID:9808630
- Scn11a (sodium channel, voltage-gated, type XI, alpha): involved in, IMP PMID:23596386
- Sh2b1 (SH2B adaptor protein 1): acts upstream of or within, IDA PMID:11786545
- Sirpa (signal-regulatory protein alpha): acts upstream of or within, IMP (occurs in fibroblast) PMID:11118207
- Strbp (spermatid perinuclear RNA binding protein): acts upstream of or within, IMP (occurs in sperm) PMID:11336498
- Tgfbr1 (transforming growth factor, beta receptor I): involved in, IEA; ISO
- Tmod3 (tropomodulin 3): acts upstream of or within, ISO
- Wasf2 (WASP family, member 2): acts upstream of or within, IMP PMID:12853475

Genes annotated directly: involved in, ISS; IEA; ISO (5):
Ier2, Epha2, Fscn1, Srpx2, Rac1

GO term: cell motility
Any process involved in the controlled self-propelled movement of a cell that results in translocation of the cell from one place to another.
Identifier: GO:0048870
Synonyms: cell locomotion; movement of a cell
Parent terms: is a cellular process
Child terms with annotated genes: cilium or flagellum-dependent cell motility (253); cell migration (1005); cell motility involved in cerebral cortex radial glia guided migration (5); cytoplasmic actin-based contraction involved in cell motility (5); actin polymerization-dependent cell motility (4); cell gliding (1); cell motility in response to calcium ion (1); sperm motility (238)
